Set: heroin dependence
Species: Homo sapiens
Database: Harmonizome dataset DISEASES Text-mining Gene-Disease Association Evidence Scores
Description: An opiate dependence that involves the continued use of heroin despite problems related to use of the substance. (Human Disease Ontology, DOID_9976)
Set type: disease
Association: gene-disease associations from automated text-mining of biomedical literature
Measurement: association by text-mining

Genes (63):
DSTN, FYB1, DRD4, OPRM1, OPRD1, SLC6A3, DRD2, ANKK1, PDYN, AUTS2, HTR2A, MAOA, COMT, SLC6A4, TTC12, ALDH2, HTR3B, GABRA6, CSNK1E, DRD1, GABRB2, NRXN3, FLVCR2, BDNF, GABRA1,
ADH1B, GABRA2, GRM3, INSC, GAD1, HTR1B, OPN3, RGMB, DRD5, GABRG2, OPRK1, GABRB3, CXADR, GABBR1, PLOD1, ADH4, NOVA2, NR1I3, SLC6A2, NOS1, FOSB, DRD3, PENK, PER3, CYP2A6,
HAS1, GRIN2A, NR1I2, DCXR, POMC, NEUROD1, F2R, CYP2C19, UGT1A6, DLL1, HTR3A, CYP2B6, ENO2
